Organism: Rattus norvegicus
Source: Gene Ontology annotations
Aspect: biological process
Evidence codes: ISO sequence orthology

Genes annotated directly (1):
- Rtn4 (reticulon 4): involved in, ISO

GO term: positive regulation of ERBB3 signaling pathway
Any process that activates or increases the frequency, rate or extent of ERBB3 signaling pathway.
Identifier: GO:1905580
Synonyms: positive regulation of ERBB3 signalling pathway; positive regulation of HER3 signaling pathway; positive regulation of receptor tyrosine-protein kinase erbB-3 signaling pathway; up regulation of ERBB3 signaling pathway; up regulation of ERBB3 signalling pathway; up regulation of HER3 signaling pathway
Parent terms: is a positive regulation of ERBB signaling pathway; is a regulation of ERBB3 signaling pathway
Regulates: positively regulates ERBB3 signaling pathway
